# Amyotrophic lateral sclerosis (ALS)(Homo sapiens)

Organism: Homo sapiens
Source: Harmonizome dataset WikiPathways Pathways
Set type: pathway

Genes (37):
TP53 BCL2L1 APAF1 RAC1 DERL1 DAXX CAT GPX1 BAD MAPK14 NEFM ALS2 NEFH NOS1 TNFRSF1A CASP3 MAP3K5 CCS RAB5A PPP3CA TNF BCL2 BID CASP1 PPP3CB
PPP3CC PRPH GRIA1 MAP2K2 CASP9 TOMM40 SLC1A2 CASP12 CST3 MAP2K6 BAX SOD1

Link: http://www.wikipathways.org/instance/WP2447_r84415
